Organism: Homo sapiens
Source: miEAA, GO Annotations indirect mature

microRNAs (5):
- hsa-let-7b-5p
- hsa-miR-101-3p
- hsa-miR-19b-3p
- hsa-miR-20a-5p
- hsa-miR-26a-5p

microRNA set: regulation of histone H3-K4 methylation (GO:0051569)
